# iresmediated

Organism: Homo sapiens
Source: Harmonizome dataset GeneRIF Biological Term Annotations
Set type: biological term
Association: gene-biological term associations from literature-supported statements describing functions of genes
Measurement: association by literature curation

Genes (9):
SSB, SRSF3, PTBP1, APAF1, HNRNPC, IGF2BP1, JUN, CSDE1, RBM4
